Organism: Mus musculus
Source: TargetScan Mouse
Method: predicted from conserved seed matches in 3' UTRs; 8mer sites are usually the strongest, then 7mer-m8 and 7mer-A1

Predicted targets whose best site is 7mer-1a (22):
Rasal2, Coq8a, Robo2, Kctd16, Abhd13, Onecut1, Ube2g1, Nrg1, Ank3, Sypl1, Fubp1, Hdhd2, Nktr, Satb1, Hapstr1, Ywhab, Ypel5, Taf1, Nrep, Ptpn13, Zfp207, Vps54

Predicted targets whose best site is 7mer-m8 (143):
- 2200002D01Rik (RIKEN cDNA 2200002D01 gene)
- Abi3 (ABI family member 3)
- Acbd4 (acyl-Coenzyme A binding domain containing 4)
- Ace3 (angiotensin I converting enzyme 3)
- Adat2 (adenosine deaminase, tRNA-specific 2)
- Add3 (adducin 3)
- Aebp2 (AE binding protein 2)
- AI593442 (expressed sequence AI593442)
- Alcam (activated leukocyte cell adhesion molecule)
- Ankrd50 (ankyrin repeat domain 50)
- Ankrd52 (ankyrin repeat domain 52)
- Ar (androgen receptor)
- Arhgap5 (Rho GTPase activating protein 5)
- Asxl2 (ASXL transcriptional regulator 2)
- Atp8a1 (ATPase phospholipid transporting 8A1)
- Atxn2l (ataxin 2-like)
- Bhlhe22 (basic helix-loop-helix family, member e22)
- Bmp2k (BMP2 inducible kinase)
- Brwd3 (bromodomain and WD repeat domain containing 3)
- Btg3 (BTG anti-proliferation factor 3)
- Cacna2d4 (calcium channel, voltage-dependent, alpha 2/delta subunit 4)
- Camk2n1 (calcium/calmodulin-dependent protein kinase II inhibitor 1)
- Ccdc88a (coiled coil domain containing 88A)
- Ccn2 (cellular communication network factor 2)
- Cdk19 (cyclin dependent kinase 19)
- Cep85l (centrosomal protein 85-like)
- Cimip2b (ciliary microtubule inner protein 2B)
- Crim1 (cysteine rich transmembrane BMP regulator 1)
- Csrnp3 (cysteine-serine-rich nuclear protein 3)
- Cyria (CYFIP related Rac1 interactor A)
- D030025P21Rik (RIKEN cDNA D030025P21 gene)
- Dip2c (disco interacting protein 2 homolog C)
- Dock4 (dedicator of cytokinesis 4)
- Dpp10 (dipeptidylpeptidase 10)
- Ehmt1 (euchromatic histone methyltransferase 1)
- Enc1 (ectodermal-neural cortex 1)
- Endod1 (endonuclease domain containing 1)
- Epha5 (Eph receptor A5)
- Epha7 (Eph receptor A7)
- Extl1 (exostosin-like glycosyltransferase 1)
- Fbxo28 (F-box protein 28)
- Fchsd2 (FCH and double SH3 domains 2)
- Fer (FER tyrosine kinase)
- Fosl2 (fos-like antigen 2)
- Foxh1 (forkhead box H1)
- Fryl (FRY like transcription coactivator)
- Gdap2 (ganglioside-induced differentiation-associated-protein 2)
- Gins2 (GINS complex subunit 2)
- Gm10295 (predicted gene 10295)
- Gm5084 (predicted gene 5084)
- Gnpda2 (glucosamine-6-phosphate deaminase 2)
- Gtf2a1 (general transcription factor II A, 1)
- Hif1a (hypoxia inducible factor 1, alpha subunit)
- Hmbox1 (homeobox containing 1)
- Hsf2 (heat shock factor 2)
- Igf1 (insulin-like growth factor 1)
- Igf2bp2 (insulin-like growth factor 2 mRNA binding protein 2)
- Igsf10 (immunoglobulin superfamily, member 10)
- Ino80d (INO80 complex subunit D)
- Kcmf1 (potassium channel modulatory factor 1)
- Kcna1 (potassium voltage-gated channel, shaker-related subfamily, member 1)
- Kcnd3 (potassium voltage-gated channel, Shal-related family, member 3)
- Kcnh7 (potassium voltage-gated channel, subfamily H (eag-related), member 7)
- Kdm5b (lysine demethylase 5B)
- Kit (Kit proto-oncogene receptor tyrosine kinase)
- Klhl20 (kelch-like 20)
- Kpna6 (karyopherin subunit alpha 6)
- Lif (leukemia inhibitory factor)
- Lin28a (lin-28 homolog A)
- Lpp (LIM domain containing preferred translocation partner in lipoma)
- Lsm14b (LSM family member 14B)
- Macir (macrophage immunometabolism regulator)
- Map3k20 (mitogen-activated protein kinase kinase kinase 20)
- Mbnl1 (muscleblind like splicing regulator 1)
- Mdga1 (MAM domain containing glycosylphosphatidylinositol anchor 1)
- Mecp2 (methyl CpG binding protein 2)
- Mef2d (myocyte enhancer factor 2D)
- Mideas (mitotic deacetylase associated SANT domain protein)
- Mtf1 (metal response element binding transcription factor 1)
- Naa50 (N(alpha)-acetyltransferase 50, NatE catalytic subunit)
- Nav1 (neuron navigator 1)
- Ndfip1 (Nedd4 family interacting protein 1)
- Ndufb9 (NADH:ubiquinone oxidoreductase subunit B9)
- Nr1h2 (nuclear receptor subfamily 1, group H, member 2)
- Nufip2 (nuclear FMR1 interacting protein 2)
- Olfml2b (olfactomedin-like 2B)
- Onecut3 (one cut domain, family member 3)
- Orai3 (ORAI calcium release-activated calcium modulator 3)
- Pappa (pregnancy-associated plasma protein A)
- Pdzd2 (PDZ domain containing 2)
- Phf19 (PHD finger protein 19)
- Phf2 (PHD finger protein 2)
- Pias3 (protein inhibitor of activated STAT 3)
- Pou2f1 (POU domain, class 2, transcription factor 1)
- Prdm6 (PR domain containing 6)
- Prkacb (protein kinase, cAMP dependent, catalytic, beta)
- Prorsd1 (prolyl-tRNA synthetase domain containing 1)
- Psd3 (pleckstrin and Sec7 domain containing 3)
- Psme3ip1 (proteasome activator subunit 3 interacting protein 1)
- Pten (phosphatase and tensin homolog)
- Ptf1a (pancreas specific transcription factor, 1a)
- Ptp4a3 (protein tyrosine phosphatase 4a3)
- Rab11fip2 (RAB11 family interacting protein 2 (class I))
- Rab5c (RAB5C, member RAS oncogene family)
- Rabgap1 (RAB GTPase activating protein 1)
- Rcor1 (REST corepressor 1)
- Rimkla (ribosomal modification protein rimK-like family member A)
- Rlim (ring finger protein, LIM domain interacting)
- Sdccag8 (serologically defined colon cancer antigen 8)
- Sim2 (single-minded family bHLH transcription factor 2)
- Slc1a2 (solute carrier family 1 (glial high affinity glutamate transporter), member 2)
- Smad2 (SMAD family member 2)
- Socs5 (suppressor of cytokine signaling 5)
- Son (Son DNA binding protein)
- Spata1 (spermatogenesis associated 1)
- Spout1 (SPOUT domain containing methyltransferase 1)
- Stau1 (staufen double-stranded RNA binding protein 1)
- Stk4 (serine/threonine kinase 4)
- Suco (SUN domain containing ossification factor)
- Syncrip (synaptotagmin binding, cytoplasmic RNA interacting protein)
- Synpo2 (synaptopodin 2)
- Taf10 (TATA-box binding protein associated factor 10)
- Tenm3 (teneurin transmembrane protein 3)
- Tenm4 (teneurin transmembrane protein 4)
- Tex2 (testis expressed gene 2)
- Thbs1 (thrombospondin 1)
- Tie1 (tyrosine kinase with immunoglobulin-like and EGF-like domains 1)
- Tmem150a (transmembrane protein 150A)
- Tmem212 (transmembrane protein 212)
- Tmem248 (transmembrane protein 248)
- Tnfaip3 (tumor necrosis factor, alpha-induced protein 3)
- Tnrc6b (trinucleotide repeat containing 6b)
- Trib2 (tribbles pseudokinase 2)
- Triobp (TRIO and F-actin binding protein)
- Trpc4 (transient receptor potential cation channel, subfamily C, member 4)
- Ube2z (ubiquitin-conjugating enzyme E2Z)
- Ubtd2 (ubiquitin domain containing 2)
- Uhmk1 (U2AF homology motif (UHM) kinase 1)
- Usp24 (ubiquitin specific peptidase 24)
- Vil1 (villin 1)
- Wbp2 (WW domain binding protein 2)
- Wnt9a (WNT family member 9A)
- Zfp618 (zinc finger protein 618)

Predicted targets whose best site is 8mer (80):
Atm Atxn1 Atxn1l Atxn7 Bbx Bend3 Chpf2 Crebl2 Ctdspl Dusp16 Epb41l1 Epn3 Eri1 Esr1 Etv6 Eya4 Fbxl7 Fbxo34 Fgf1 Fzd7 Gabra1 Gclc Gigyf1 Glrb Gpr37
Hsf5 Irf2 Jmy Kdm2a Klf6 Kmt2e Lancl3 Lypla1 Map3k1 Map7d1 Mapk4 Mylk Nacc1 Ncoa1 Nedd9 Nfat5 Nfu1 Notch2 Nr3c1 Patj Pde4d Phc3 Pnisr Ptgfrn Rell2
Rora Runx1 Sdc4 Sh3bp4 Slc12a6 Slc22a8 Slc35e1 Smap2 Sorbs2 Sox6 Srebf1 Tax1bp1 Tgm2 Timcc Timcc-ps2 Tmem170b Trappc10 Trim2 Tshz3 Ttc19 Vma21 Xylt2 Zbtb20 Zbtb4 Zbtb44
Zbtb47 Zfp367 Zfp385c Zfp62 Zfp704

microRNA family: miR-18-5p
